PD091853
Homo sapiens, Probes & Drugs

Targets (4):
- SLC6A4 (solute carrier family 6 member 4): biochemical pActivity 7.1
- SLC6A3 (solute carrier family 6 member 3): biochemical pActivity 5.96
- SLC6A2 (solute carrier family 6 member 2): biochemical pActivity 6.9
- HRH1 (histamine receptor H1): biochemical pActivity 8.0
